Organism: Homo sapiens
Source: Harmonizome dataset HMDB Metabolites of Enzymes
Set type: metabolite
Association: protein-metabolite associations by manual literature curation
Measurement: association by literature curation

Genes (34):
- SLC27A1 (solute carrier family 27 member 1)
- MOGAT2 (monoacylglycerol O-acyltransferase 2)
- CETP (cholesteryl ester transfer protein)
- PNLIP (pancreatic lipase)
- CEL (carboxyl ester lipase)
- CPT1A (carnitine palmitoyltransferase 1A)
- DGAT2 (diacylglycerol O-acyltransferase 2)
- APOA5 (apolipoprotein A5)
- MOGAT1 (monoacylglycerol O-acyltransferase 1)
- CD36 (CD36 molecule (CD36 blood group))
- LIPC (lipase C, hepatic type)
- APOE (apolipoprotein E)
- LIPF (lipase F, gastric type)
- PNLIPRP2 (pancreatic lipase related protein 2 (gene/pseudogene))
- MGLL (monoglyceride lipase)
- PNPLA4 (patatin like domain 4, phospholipase and triacylglycerol lipase)
- LPL (lipoprotein lipase)
- MOGAT3 (monoacylglycerol O-acyltransferase 3)
- APOC3 (apolipoprotein C3)
- APOA4 (apolipoprotein A4)
- PLB1 (phospholipase B1)
- PNPLA3 (patatin like domain 3, 1-acylglycerol-3-phosphate O-acyltransferase)
- LIPG (lipase G, endothelial type)
- APOA1 (apolipoprotein A1)
- LIPA (lipase A, lysosomal acid type)
- LIPE (lipase E, hormone sensitive type)
- CPT1B (carnitine palmitoyltransferase 1B)
- CES1 (carboxylesterase 1)
- APOB (apolipoprotein B)
- PNLIPRP1 (pancreatic lipase related protein 1)
- MTTP (microsomal triglyceride transfer protein)
- P4HB (prolyl 4-hydroxylase subunit beta)
- DGAT1 (diacylglycerol O-acyltransferase 1)
- CPT2 (carnitine palmitoyltransferase 2)

Gene set: TG(22:2(13Z,16Z)/14:0/22:2(13Z,16Z))
Link: http://www.hmdb.ca/metabolites/HMDB54341
